Organism: Homo sapiens
Source: ChEA3 tissue library, breast
Content: genes co-expressed with the factor in samples of this tissue

Co-expressed genes (300):
ZRANB1 SMURF2P1 ABHD13 PPIAP30 CTD-2182N23.1 THAP9 EID2 DROSHA EIF5A2P1 RP5-884M20.4 TSSK6 PCGF1 CTB-179I1.1 RP11-76H14.2 AP000889.1 RP11-54I5.1 RPL7AP2 OR2Z1 ARL2-SNX15 IGKV1D-43 HCG4B PIP4P1 RP11-390P2.2 RP11-423E7.1 ACY3
GYS1 CTC-487M23.8 TMEM88 TBC1D22B PRELID3BP7 ATG101 OR5P1P HNRNPA1P24 INTS4P2 ELAC1 RAB5CP2 HNRNPA1P64 AD000671.6 RP4-612C19.2 RP1 ITGB1BP1 RP11-478C6.6 RP11-430A19.2 ZNF18 RP11-270L13.1 RP5-1107A17.2 DDX50 SRSF10 AC084219.2 LAX1
SMIM10L2B ABRAXAS2 PDE6D GPRASP2 OR5BT1P NCAPD2 RPL23P4 ENPP7P5 RP11-395L14.17 ARL6IP1P2 TBC1D13 RP3-340B19.2 ERCC3 RAB40B ZC3H11B ZNF625-ZNF20 RP11-183G22.1 KCNA6 RP11-548K12.2 GS1-383H3.6 KLHL20 ASNSD1 MGAT2 RAB40AL RP11-572M11.2
RP3-412A9.12 ZNF234 SMIM13 TATDN2P2 EPC2 RP11-291L19.1 RP11-458D21.5 RP11-813P10.2 RPS15AP17 ADAM22 TMEM191C NUDCD1 RAE1 NUTF2P7 ZNF180 SCYL1 FASTKD3 COPB1 TYW1B AC145141.1 AC104634.3 MRFAP1 CPLANE2 ZNF30 SHMT2
ABHD10 AL022067.1 TUBAP1 RPL17P43 RP11-79D8.2 TXNDC9 FKBPL ZNF614 BOD1 C4orf46 EIF4BP3 EIF5 HACL1 PPIL1 BTF3L4P2 DAP3P1 HMGN4 TDP2 XRCC4 TUBB4BP3 ZNF181 ZBTB9 NANP TAF1B ARL6IP1P3
LRP12 AL109923.1 CEP55 AC087163.2 TOB2P1 ZBED8L BTBD10 NUP54 CHIC2 RP11-717K11.2 ZNF286A GOLGA6L17P CCL3L1 MMADHC RP11-5P22.1 NFE2L2 SNRNP40 AC022182.2 CTC-493P15.2 RP11-122G18.7 PSMA1 RPS10P18 CUL2 TULP2 HNRNPA1P12
CENPQ GLO1 SMN2 ABHD17B RNF103-CHMP3 TVP23C-CDRT4 SUMF2 EIF4A1P8 ZKSCAN4 CTNNAL1 APIP MED30 ZNF830 HNRNPLL MOSPD1 NDUFS5P3 DNAJB12 CPOX TEX30 RP1-130L23.1 RAD17 MRPL50 HNRNPA1P66 PI4K2B PRDX1
NGLY1 PLAA ZNF184 VBP1 MTCH1 PPWD1 RP11-599B13.6 TNFRSF10B C1GALT1C1 PRIM2 MED10 MADD XRN2 ALKBH1 LRRC42 RP11-2H8.3 DPM1 ZNF227 ZNF624 TARS1 CSTF2 RAB28 BORA NIPA2 PSMD10
DNAJA1 RP11-393I2.2 ERCC6L MKRN2 MAIP1 PSMB7 TAF7 TAF9 CDC26 LYSMD3 AC007389.1 PSMC6 B3GLCT CLIC1 DDX50P2 TXNRD1 CTD-2528L19.3 CMTM8 TNFSF14 NKIRAS1 COMMD8 RBM4 DLGAP5 ZNF420 GMNN
TBC1D23 MIS12 LRR1 ATP2B1 ZW10 EIF5A2 AGPAT5 C3orf38 THAP1 ELOA ANKRD13C ZNF223 VTA1 TMX1 CDK7 KTI12 CCT8 CENPI NUP88 CEBPZ CLDND1 HSPA14 UBE2E1 TMED7 GMCL1
GTF2H1 CSE1L HOXD1 NRBF2 ADPRM TNFRSF4 RP11-295P9.2 EIF2S1 CALM2 TCFL5 PRPF4 RP11-438P9.1 VPS26A SRXN1 CCT4 CKAP2 EIF4A1 MAGOH ZBED8 DEPDC1B ZUP1 CNTD1 TSG101 GS1-114I9.3 POC5
GNA13 RP11-73M18.2 RP11-401E9.3 CLP1 NDUFS4 PSMB6 PELO RP11-464D20.2 SNX7 IMPA1 SNRPC TBCC MAPRE1 MAD2L1 MIER3 AL645728.1 TTK DTD1 MED31 MCMBP TUBB4B YWHAQ CCNB1 MRPS31P4 DDIAS

Transcription factor: ZNF222 (zinc finger protein 222)
